Microphthalmia syndromic 4
Homo sapiens, Enrichr library Rare Diseases GeneRIF ARCHS4 Predictions

Set type: genes associated with a disease
Resource: https://www.ncbi.nlm.nih.gov/gene/about-generif

Genes (200):
MRPL12 MYBBP1A PELP1 CDC34 FZD9 LSM4 ZBTB12 ISOC2 SMARCD1 FSCN1 CCDC124 CAD NUP62 TTLL12 THOP1 CHERP SSRP1 RPL8 SF3A2 KDELR1 RLBP1 RPS15 SNRPA RNF126 MLLT1
CBX1 ECI1 FBL EIF5A RPS17 MAZ ZNF768 POLR2E RBM42 NPM3 BANF1 NACC1 C1QBP E2F1 WDR18 GADD45GIP1 STUB1 PGAM1 MZT2B RPS10 GSC TMEM184B BOD1 PRR36 SPINDOC
PRRC2B SMO POLRMT ISYNA1 PKMYT1 RANBP1 CTB-50L17.10 CBARP CHTF18 NCLN TRIM28 COX8A NOC2L LMNB2 DHX30 TCOF1 MIF TCF3 FBXL19 MTA1 NLGN2 CDH24 CSNK1E RCOR2 ALYREF
NELFB PPDPF LONP1 DDX54 MLST8 PRMT1 POLD1 DNMT1 STRN4 RNASEH2A SRM TUFM TMEM201 ZNF219 ATXN2L AURKAIP1 TRIP6 RUVBL2 RPL18 SCAF1 PRRC2A PTDSS2 TUBG1 MBD3 REXO4
MRPL4 NCOR2 HCFC1 ZNF48 PTOV1 MDK ZMYND19 KIFC1 MRPS2 TEAD2 CHAF1A UBA1 B4GALT2 POP7 RAC3 EFS TOMM40 METTL26 PARP1 PSMD8 PRR12 MRPL37 ADGRL1 TMEM161A HNRNPAB
PTMS MRTO4 RPL36A MRPS34 PCGF2 CDK16 MAD2L2 H2AX MCM2 ANKS6 ADRM1 RPL7A NDUFS6 VARS1 KLHDC3 PPAN EMC6 U2AF2 UQCRH PRCC SRRT POLD2 RPS5 MARCKSL1 NT5DC2
CDC25A PTBP1 SNRPB UBE2S CCDC86 SCRIB NME4 AHCY KIF26A ATAD3A ARVCF PRPF19 CENPV NME2 CDT1 ZNF358 NDUFS8 RTL8A RNF187 RPL36 MRPL28 MYBL2 KHSRP TNPO2 SMARCB1
NCAPH SMARCA4 KHDRBS1 ERF CDC20 ZNF777 UBE2M CBX2 AP3D1 ILF3 HOXD13 TOMM70 STRA13 ATN1 TICRR CCDC106 ZNF598 RAVER1 FBRSL1 TRAP1 SNX25 TIMM13 SNAPC4 PPP5C CNOT3
